Organism: Caenorhabditis elegans
Source: WormEnrichr library Coexpression Predicted GO Biological Process 2018
Set type: genes predicted for the term from their co-expression with genes already linked to it

Genes (200):
rsp-5, ubc-18, dad-1, phip-1, B0336.13, srh-289, tin-13, sdhd-1, cni-1, C47G2.3, tipn-1, M106.7, tac-1, lsm-6, C07H6.2, fkb-2, F56B3.11, lin-52, R07E4.3, emre-1, rpb-9, aps-2, dnj-9, snr-6, frh-1,
cox-6A, mag-1, mrps-21, srh-251, rps-21, pfd-5, emr-1, T13F2.2, taf-13, rnp-3, M02B7.2, ubc-16, F25G6.8, Y39B6A.34, Y48A6B.3, emc-6, Y57E12AL.6, set-29, ddp-1, ife-2, nduv-2, serp-1.2, snr-3, tin-10, spcs-1,
snrp-3, apc-11, F35H10.5, F26D11.1, emg-1, trx-4, snu-13, mrpl-24, snr-1, pmlr-1, lin-8, lmtr-2, hsb-1, snr-5, rpb-7, Y39B6A.3, sod-1, ndab-1, mxl-2, immp-1, cox-5B, arl-5, rnp-2, arv-1, F49C12.11,
ndua-7, mrpl-58, F45H10.2, rpl-38, cox-5A, coq-3, Y54G11A.9, immp-2, arx-5, ubc-14, mrps-18A, ndub-3, rnp-4, vps-2, romo-1, pqn-68, Y116A8C.30, baf-1, mals-1, W04C9.2, F29A7.6, R12E2.13, rfk-1, dnj-21, srh-301,
nxt-1, lsm-4, rpc-11, ndx-4, coq-4, csc-1, mrps-24, taf-10, F44E2.6, rer-1, srh-235, lsm-1, sec-61.G, mxl-1, asg-1, mrps-16, did-2, ndab-2, mrps-12, arch-1, eif-6, sftb-6, tomm-7, fkb-1, csn-5,
W09G3.8, lsm-3, mrpl-55, rnh-1.0, sec-61.B, mrpl-13, dpy-30, kin-10, spcs-2, cup-2, lsm-7, agt-1, F53E10.6, vps-28, cnc-5, Y74C10AL.2, rnf-5, djr-1.1, cox-7C, cox-4, dlc-1, rbx-1, Y22D7AL.10, mrpl-23, F32D8.13,
lgg-3, prdx-6, Y57A10A.29, aps-1, srh-141, ptps-1, utp-11, tin-9.1, F53A3.7, znf-593, F18E3.10, dss-1, pfd-1, rps-27, srh-122, arx-7, ubl-5, tomm-20, F37F2.2, fis-2, cox-17, tppp-1, mrpl-20, C01A2.4, C43E11.9,
ZK512.4, lsm-5, cuc-1, mai-2, dpm-3, JC8.4, frg-1, cyn-13, spt-4, asp-19, T27E9.2, ZK1053.7, popl-4, sid-5, trpp-5, blos-4, ned-8, dph-3, Y53F4B.14, Y57G11C.33, Y41E3.8, mdt-19, bud-31, rpl-29, C14B9.10

Set: protein import into mitochondrial inner membrane (GO:0045039)
